# 1-phosphatidyl-1D-myo-inositol 4,5-bisphosphate biosynthetic process

Organism: Sus scrofa
Source: Gene Ontology annotations
Aspect: biological process
Evidence codes: IEA electronic annotation; ISS sequence or structural similarity

The chemical reactions and pathways resulting in the formation of 1-phosphatidyl-1D-myo-inositol 4,5-bisphosphate.

Genes annotated directly (1):
- PIP4K2A (phosphatidylinositol-5-phosphate 4-kinase type 2 alpha): involved in, IEA; ISS

Genes annotated directly: involved in, IEA (4):
PIP4K2B, PIP4K2C, PITPNC1, PITPNM2

Identifier: GO:1902635
Synonyms: 1-phosphatidyl-1D-myo-inositol 4,5-bisphosphate anabolism; 1-phosphatidyl-1D-myo-inositol 4,5-bisphosphate biosynthesis; 1-phosphatidyl-1D-myo-inositol 4,5-bisphosphate formation; 1-phosphatidyl-1D-myo-inositol 4,5-bisphosphate synthesis; phosphatidylinositol-4,5-bisphosphate biosynthesis; PtdIns(4,5)P(2) biosynthesis
Parent terms: is a phosphatidylinositol phosphate biosynthetic process; is a 1-phosphatidyl-1D-myo-inositol 4,5-bisphosphate metabolic process
